Cell type: Leukocyte, Large intestine
Species: Homo sapiens
Database: CellMarker 2.0
Cell Ontology: CL:0000738
Papers: Cancer-associated fibroblasts at the unfavorable desmoplastic stroma promote colorectal cancer aggressiveness: Potential role of ADAM9. International journal of cancer 2022 (PMID 35080810)
Tissue: Large intestine
Condition: normal

Marker genes (2):
- CD14 (CD14 molecule): experiment (PMID 35080810)
- PTPRC (protein tyrosine phosphatase receptor type C): reported as CD45; experiment (PMID 35080810)
